Disease: kidney failure
Species: Caenorhabditis elegans
Database: Alliance of Genome Resources disease annotations
Description: A kidney disease characterized by the failure of the kidneys to adequately filter waste products from the blood.
Identifier: DOID:1074
Synonyms: kidney failures; kidney insufficiency; renal failure; renal failures; renal insufficiency; renal unsufficiency
Parent terms: is a kidney disease
Child terms with annotated genes: ARC syndrome (2); autosomal dominant tubulointerstitial kidney disease 4 (10); renal coloboma syndrome (2); progressive myoclonus epilepsy 4 (6); X-linked nephrolithiasis type I (1); acute kidney failure (198); uremia (16); chronic kidney disease (188)
Further genes annotated only to more specific terms: 310
Evidence codes: IEA electronic annotation

Associated genes (20):
- F53B1.8 (Solute carrier organic anion transporter family member): marker via orthology, IEA based on Slco4c1 (Rno)
- klo-1 (Glycoside hydrolase family 1 protein): implicated via orthology, IEA based on Kl (Rno)
- mthf-1 (putative methylenetetrahydrofolate reductase (NADPH)): implicated via orthology, IEA based on MTHFR (Hsa)
- rhr-1 (Ammonium transporter AmtB-like domain-containing protein): marker via orthology, IEA based on Rhcg (Rno)
- dop-1 (Dopamine receptor 1): implicated via orthology, IEA based on DRD1 (Hsa)
- syg-2 (Nephrin;Synaptogenesis protein syg-2): marker via orthology, IEA based on Nphs1 (Rno)
- parp-1 (Poly): marker via orthology, IEA based on Parp1 (Rno)
- mlt-11 (Papilin): marker via orthology, IEA based on AMBP (Hsa)
- ZK287.4 (BPTI/Kunitz inhibitor domain-containing protein): marker via orthology, IEA based on AMBP (Hsa)
- klo-2 (Glycoside hydrolase family 1 protein): implicated via orthology, IEA based on Kl (Rno)
- oct-1 (Organic cation transporter 1): marker via orthology, IEA based on Slc22a2 (Rno)
- K02G10.5 (Solute carrier organic anion transporter family member): marker via orthology, IEA based on Slco4c1 (Rno)
- ercc-1 (ERCC1-like central domain-containing protein): implicated via orthology, IEA based on ERCC1 (Hsa)
- hif-1 (Hypoxia-inducible factor 1;PAS domain-containing protein): marker via orthology, IEA based on Hif1a (Rno)
- acsd-1 (2-amino-3-carboxymuconate-6-semialdehyde decarboxylase): implicated via orthology, IEA based on Acmsd (Rno)
- tol-1 (TIR domain-containing protein): marker via orthology, IEA based on Tlr4 (Rno)
- Y70G10A.3 (Solute carrier organic anion transporter family member): marker via orthology, IEA based on Slco4c1 (Rno)
- nep-2 (Neprilysin-2): marker via orthology, IEA based on Phex (Rno)
- F56C11.3 (Sulfhydryl oxidase): implicated via orthology, IEA based on GFER (Hsa)
- K05F1.6 (Major facilitator superfamily (MFS) profile domain-containing protein): marker via orthology, IEA based on Slc22a2 (Rno)
